Organism: Homo sapiens
Source: miEAA, miRTarBase mature

microRNAs (4):
- hsa-miR-203a-3p
- hsa-miR-24-3p
- hsa-miR-4733-5p
- hsa-miR-6776-3p

microRNA set: PCGF6
